# Acrokeratosis

Organism: Homo sapiens
Source: Human Phenotype Ontology gene annotations

Overgrowth of the stratum corneum characterized by flesh-coloured or slightly pigmented smooth or warty papules on the upper surface of hands and feet.

Genes with this phenotype in their diseases (3):
- ATP2A2 (ATPase sarcoplasmic/endoplasmic reticulum Ca2+ transporting 2): acrokeratosis verruciformis (OMIM:101900); Darier disease (ORPHA:218, very frequent); Darier disease (OMIM:124200)
- LTV1 (LTV1 ribosome biogenesis factor): inflammatory poikiloderma with hair abnormalities and acral keratoses (OMIM:620199, 4/4)
- PTEN (phosphatase and tensin homolog): Cowden syndrome 1 (OMIM:158350); Lhermitte-Duclos disease (ORPHA:65285, frequent)

Identifier: HP:0200016
Synonyms: Acral keratosis
Parent terms: is a Epidermal thickening; is a Skin nodule
